# retinitis pigmentosa 45

Organism: Homo sapiens
Source: Rat Genome Database disease ontology annotations
Evidence codes: IAGP association of genotype and phenotype

A retinitis pigmentosa that has material basis in mutation in the CNGB1 gene on chromosome 16q13.

Genes annotated directly (1):
- CNGB1 (cyclic nucleotide gated channel subunit beta 1): IAGP from ClinVar; IAGP from OMIM; IAGP from ClinVar PMID:14661080; 6 more

Identifier: DOID:0110402
Synonyms: CNGB1-RELATED CONDITION; CNGB1-RELATED DISORDERS; CNGB1-RELATED RETINOPATHY; RP45
Parent terms: is a autosomal recessive disease; is a retinitis pigmentosa
